P02770 Pyridoxal phosphate salvage pathway
Homo sapiens, miEAA, miRWalk Pathways mature

microRNAs (9):
hsa-miR-16-5p hsa-miR-18a-5p hsa-miR-193b-3p hsa-miR-24-3p hsa-miR-30a-5p hsa-miR-484 hsa-miR-744-5p hsa-miR-760 hsa-miR-92a-3p
